chitin biosynthetic process
Candidozyma auris, Gene Ontology annotations

The chemical reactions and pathways resulting in the formation of chitin, a linear polysaccharide consisting of beta-(1->4)-linked N-acetyl-D-glucosamine residues.

Identifier: GO:0006031
Synonyms: beta-1,4-linked N-acetylglucosamine biosynthesis; beta-1,4-linked N-acetylglucosamine biosynthetic process; chitin anabolism; chitin biosynthesis; chitin formation; chitin synthesis
Parent terms: is a aminoglycan biosynthetic process; is a chitin metabolic process; is a glucosamine-containing compound biosynthetic process
Aspect: biological process
Evidence codes: IEA electronic annotation; IMP mutant phenotype

Genes annotated directly (1):
- TPK1 (cAMP-dependent protein kinase catalytic subunit TPK1): acts upstream of or within, IMP PMID:37760005

Genes annotated directly: acts upstream of or within, IEA (5):
B9J08_005077, CJI97_003951, CJI97_002912, B9J08_002856, CJI97_005162
